neurofilament bundle assembly
Xenopus tropicalis, Gene Ontology annotations

The assembly of neurofilaments into bundles, in which the filaments are longitudinally oriented, with numerous crossbridges between them. Neurofilament bundles may be cross-linked to each other, to membrane-bounded organelles or other cytoskeletal structures such as microtubules.

Identifier: GO:0033693
Synonyms: NF bundle assembly
Parent terms: is a intermediate filament bundle assembly
Aspect: biological process
Evidence codes: IBA biological aspect of ancestor

Genes annotated directly (2):
- nefl (neurofilament light chain): involved in, IBA
- nefm (neurofilament medium chain): involved in, IBA
